Organism: Nakaseomyces glabratus CBS 138
Source: Gene Ontology annotations
Aspect: molecular function
Evidence codes: IEA electronic annotation

Genes annotated directly (1):
- CAGL0I02948g: enables, IEA

GO term: SNAP receptor activity
Acting as a marker to identify a membrane and interacting selectively with one or more SNAREs on another membrane to mediate membrane fusion.
Identifier: GO:0005484
Synonyms: SNARE
Parent terms: is a protein-macromolecule adaptor activity; part of fusogenic activity
